Organism: Homo sapiens
Source: CellMarker 2.0
Tissue: Undefined
Condition: Bladder Cancer

Marker genes (3):
- AIF1 (allograft inflammatory factor 1): experiment (PMID 34480339)
- CD14 (CD14 molecule): experiment (PMID 34480339)
- CSF1R (colony stimulating factor 1 receptor): experiment (PMID 34480339)

Cell type: Macrophage, Undefined, Bladder Cancer
Cell Ontology: CL:0000235
Papers: Single-cell RNA sequencing reveals the epithelial cell heterogeneity and invasive subpopulation in human bladder cancer. International journal of cancer 2021 (PMID 34480339)
